# carcinoma

Organism: Xenopus laevis
Source: Alliance of Genome Resources disease annotations
Further genes annotated only to more specific terms: 1756
Evidence codes: IEA electronic annotation

A cell type cancer that has material basis in abnormally proliferating cells derives from epithelial cells.

Associated genes (4):
- sall4.L (spalt-like transcription factor 4 L homeolog): implicated via orthology, IEA based on SALL4 (Hsa)
- ube3a.S (ubiquitin protein ligase E3A (human papilloma virus E6-associated protein, Angelman syndrome) S homeolog): implicated via orthology, IEA based on UBE3A (Hsa)
- ube3a.L (ubiquitin protein ligase E3A (human papilloma virus E6-associated protein, Angelman syndrome) L homeolog): implicated via orthology, IEA based on UBE3A (Hsa)
- sall4.S (spalt-like transcription factor 4 S homeolog): implicated via orthology, IEA based on SALL4 (Hsa)

Identifier: DOID:305
Synonyms: anaplastic carcinoma; anaplastic carcinomas; Carcinomas; Carcinomatoses; Carcinomatosis; epithelial cancer
Parent terms: is a cell type cancer; is a Glandular and Epithelial Neoplasms
Child terms with annotated genes: small cell carcinoma (75); salivary gland carcinoma (7); gastrointestinal carcinoma (2); colorectal carcinoma (230); adenoid cystic carcinoma (19); tongue carcinoma (1); prostate carcinoma (161); esophageal carcinoma (193); vulva carcinoma (6); colon carcinoma (112); parathyroid carcinoma (2); head and neck carcinoma (93); squamous cell carcinoma (459); neuroendocrine carcinoma (67); ovary epithelial cancer (117); glottis carcinoma (1); laryngeal carcinoma (53); transitional cell carcinoma (126); endometrial carcinoma (148); cervix carcinoma (49); adenocarcinoma (1252); papillary carcinoma (10); embryonal carcinoma (10); skin carcinoma (42); breast carcinoma (330); bronchus carcinoma (546); lung carcinoma (558); adrenal carcinoma (2); thyroid gland carcinoma (69); ovarian carcinoma (78); bladder carcinoma (9); sarcomatoid carcinoma (4); renal carcinoma (313); mucoepidermoid carcinoma (6); large cell carcinoma (11); bile duct carcinoma (153); pancreatic carcinoma (171); small intestine carcinoma (3); nasal cavity carcinoma (3); gallbladder carcinoma (35); stomach carcinoma (121); malignant cystadenoma (15); liver carcinoma (551); in situ carcinoma (193); nasopharynx carcinoma (87)
